microRNA set: Tfdp2
Species: Mus musculus
Database: miEAA, miRTarBase mature

microRNAs (1):
mmu-miR-122-5p
